binding of sperm to zona pellucida
Xenopus laevis, Gene Ontology annotations

The process in which the sperm binds to the zona pellucida glycoprotein layer of the egg. The process begins with the attachment of the sperm plasma membrane to the zona pellucida and includes attachment of the acrosome inner membrane to the zona pellucida after the acrosomal reaction takes place.

Identifier: GO:0007339
Parent terms: is a sperm-egg recognition
Aspect: biological process
Evidence codes: IEA electronic annotation

Genes annotated directly (2):
- spa17.S (sperm autoantigenic protein 17 S homeolog): acts upstream of or within, IEA
- zpbp2.L (zona pellucida binding protein 2 L homeolog): acts upstream of or within, IEA
